Disease: acquired metabolic disease
Species: Drosophila melanogaster
Database: Alliance of Genome Resources disease annotations
Description: A disease of metabolism that has material basis in enzyme deficiency or accumulation of enzymes or toxins which interfere with normal function due to an endocrine organ disease, organ malfunction, inadequate intake, dietary deficiency, or malabsorption.
Identifier: DOID:0060158
Parent terms: is a disease of metabolism
Child terms with annotated genes: mineral metabolism disease (176); metabolic acidosis (27); hyperprolactinemia (5); hyperuricemia (31); nutrition disease (495); Reperfusion Injury (172); carotenemia (1)
Further genes annotated only to more specific terms: 725
Evidence codes: IEA electronic annotation

Associated genes (8):
- bmm (brummer): implicated, CEA (P{3'EP}bmm<1>) PMID:37828911
- CG32638 (uncharacterized protein): implicated via orthology, IEA based on Agtrap (Mmu)
- CG7882 (uncharacterized protein): implicated via orthology, IEA based on SLC2A4 (Hsa)
- Imp (IGF-II mRNA-binding protein): implicated, CEA (P{GD9232}unspecified) PMID:25821834
- Inos (myo-inositol-1-phosphate synthase): implicated, CEA (P{XP}Inos<d00881>) PMID:34710213
- sut1 (sugar transporter 1): implicated via orthology, IEA based on SLC2A4 (Hsa)
- sut2 (sugar transporter 2): implicated via orthology, IEA based on SLC2A4 (Hsa)
- sut3 (sugar transporter 3): implicated via orthology, IEA based on SLC2A4 (Hsa)
